Transcription factor: Erf (Ets2 repressor factor) (part 2 of 2)
Species: Mus musculus
Database: TFLink, small- and large-scale evidence

Targets, continued:
Mrpl46, Mrpl48, Mrpl49, Mrpl51, Mrpl52, Mrpl53, Mrpl54, Mrpl57, Mrpl58, Mrps10, Mrps11, Mrps12, Mrps15, Mrps16, Mrps17, Mrps18a, Mrps18b, Mrps18c, Mrps2, Mrps21, Mrps22, Mrps23, Mrps25, Mrps26, Mrps27,
Mrps28, Mrps30, Mrps31, Mrps33, Mrps34, Mrps35, Mrps5, Mrps6, Mrps7, Mrrf, Mrtfb, Mrto4, Msantd2, Msantd3, Msh3, Msh4, Msh5, Msh6, Msi2, Msl1, Msl2, Msmb, Msmo1, Msto1, Mt2,
Mta2, Mtarc2, Mtbp, Mtch1, Mtch2, Mtcl3, Mtdh, Mterf1a, Mterf3, Mterf4, Mtf1, Mtf2, Mtfr1, Mtfr2, Mtg1, Mtg2, Mthfd1l, Mthfd2l, Mthfsl, Mtif2, Mtif3, Mtln, Mtmr12, Mtmr14, Mtmr2,
Mtmr3, Mtmr4, Mtmr6, Mtmr9, Mtnap1, Mtor, Mtpn, Mtr, Mtres1, Mtrf1l, Mtrr, Mtss1, Mttp, Mtx2, Mtx3, Muc1, Mul1, Mus81, Mutyh, Mvk, Mxd3, Mxd4, Mxi1, Myc, Mycbp2,
Myd88, Mydgf, Myg1, Myh14, Myh9, Myl12a, Myl4, Myl6b, Mynn, Myo18a, Myo19, Myo1b, Myo1h, Myo5a, Myo6, Myrf, Myzap, Mzt1, N4bp3, Naa15, Naa20, Naa25, Naa30, Naa35, Naa38,
Naa40, Naa50, Naa60, Naa80, Naaa, Nab1, Nab2, Nabp1, Nabp2, Nacc1, Nacc2, Nadk, Nadsyn1, Naf1, Nagk, Naglu, Nagpa, Nap1l4, Nap1l5, Napa, Napepld, Napg, Narf, Nars1, Nat10,
Nat8f1, Nat9, Natd1, Nav2, Nav3, Naxd, Naxe, Nbea, Ncam1, Ncam2, Ncapd2, Ncapg2, Ncbp1, Ncbp2, Ncbp2as2, Ncbp3, Ncdn, Nceh1, Nck1, Nckap1, Nckipsd, Ncoa2, Ncoa5, Ncoa6, Ncor2,
Ncs1, Ncstn, Ndc1, Ndc80, Nde1, Ndel1, Ndfip1, Ndor1, Ndrg1, Ndrg3, Ndufa10, Ndufa12, Ndufa13, Ndufa3, Ndufa5, Ndufa7, Ndufa9, Ndufab1, Ndufaf1, Ndufaf4, Ndufaf5, Ndufaf6, Ndufaf7, Ndufaf8, Ndufb10,
Ndufb2, Ndufb3, Ndufb5, Ndufb7, Ndufb8, Ndufb9, Ndufc1, Ndufc2, Ndufs1, Ndufs2, Ndufs3, Ndufs4, Ndufv1, Nebl, Necap1, Necap2, Nectin1, Nectin2, Nectin4, Nedd1, Nedd4, Nedd4l, Nedd8, Neil1, Nek2,
Nek3, Nek4, Nek8, Nek9, Nelfb, Nelfcd, Nelfe, Nemf, Nemp1, Nemp2, Net1, Neu1, Neu2, Neu3, Neurl4, Nfat5, Nfatc3, Nfe2l1, Nfe2l2, Nfia, Nfib, Nfic, Nfix, Nfkbib, Nfkbil1,
Nfkbiz, Nfrkb, Nfs1, Nfx1, Nfxl1, Nfya, Nfyb, Ngdn, Ngef, Ngly1, Ngrn, Nherf1, Nhlrc1, Nhlrc3, Niban2, Nif3l1, Nifk, Ninj1, Ninl, Nip7, Nipal2, Nipbl, Nipsnap2, Nisch, Nit1,
Nit2, Nkain1, Nkap, Nkapd1, Nkiras1, Nkiras2, Nkrf, Nktr, Nle1, Nmbr, Nmd3, Nme1, Nme7, Nmi, Nmnat1, Nmrk1, Nnat, Noazfp, Nob1, Noc2l, Noc3l, Noc4l, Nod1, Nod2, Nol10,
Nol11, Nol12, Nol6, Nol7, Nol8, Nolc1, Nom1, Nomo1, Nop10, Nop14, Nop16, Nop2, Nop56, Nop58, Nop9, Nopchap1, Nos2, Nosip, Notch1, Noxo1, Npas2, Npc1, Npepl1, Nphp1, Nploc4,
Npm1, Npm3, Nppb, Nprl3, Nr1h2, Nr1h3, Nr2c1, Nr2c2, Nr2c2ap, Nr2f6, Nr4a2, Nr6a1, Nras, Nrbf2, Nrdc, Nrde2, Nrep, Nrf1, Nrip1, Nrtn, Nsa2, Nsd3, Nsfl1c, Nsl1, Nsmaf,
Nsmce1, Nsmce3, Nsmce4a, Nsrp1, Nsun2, Nsun3, Nsun4, Nsun5, Nsun6, Nt5c, Nt5c3, Nt5dc1, Nt5dc3, Nt5e, Nt5m, Ntan1, Nthl1, Ntmt1, Ntn1, Ntn4, Nuak1, Nub1, Nubp1, Nucb1, Nucks1,
Nucleolin, Nudc, Nudt1, Nudt12, Nudt13, Nudt17, Nudt19, Nudt22, Nudt5, Nudt6, Nudt9, Nuf2, Nufip1, Nup107, Nup133, Nup153, Nup155, Nup205, Nup214, Nup35, Nup42, Nup43, Nup54, Nup85, Nup88,
Nupr1, Nvl, Nwd1, Nxf1, Nxph3, Nxt1, Oard1, Oas3, Oaz1, Oaz2, Obi1, Ocel1, Ociad1, Odad3, Odad4, Odc1, Odf2l, Odr4, Ofd1, Ogdh, Ogfod3, Ogg1, Ogt, Oit3, Ola1,
Olfm2, Olfml2b, Olr1, Opa1, Opn1sw, Or10aa1, Or2n1d, Orc1, Orc2, Orc3, Orc4, Orc5, Orm1, Orm3, Ormdl1, Ormdl3, Osbpl10, Osbpl11, Osbpl1a, Osbpl2, Osbpl5, Osbpl6, Osbpl7, Osbpl8, Osbpl9,
Oser1, Osgepl1, Osr2, Ost4, Ostc, Ostf1, Ostm1, Otub1, Otud3, Otud6b, Otud7b, Otulin, Otx1, Ovca2, Ovol2, Oxa1l, Oxct1, Oxld1, Oxnad1, Oxr1, Oxsm, Oxsr1, P2rx3, P2ry2, P2ry6,
P3h2, P4ha2, Pabpc1, Pabpc4, Pacrg, Pacrgl, Pacs1, Pacsin2, Padi2, Padi3, Paf1, Pafah1b1, Pafah1b2, Pafah1b3, Pafah2, Paip1, Pak1ip1, Pak2, Pak6, Palb2, Palld, Palm, Pals2, Pam, Pan3,
Pank2, Panx1, Paox, Papola, Pard3, Pard6b, Parg, Park7, Parl, Parm1, Parp10, Parp12, Parp16, Parp2, Parp3, Parp4, Pars2, Pask, Patj, Patl1, Patz1, Pbld1, Pbld2, Pbrm1, Pbx3,
Pbx4, Pcbd2, Pcbp1, Pcbp2, Pcbp4, Pcca, Pcdh1, Pcdh7, Pced1a, Pcf11, Pcgf1, Pcgf2, Pcgf6, Pcid2, Pcm1, Pcmt1, Pcmtd1, Pcnp, Pcnx3, Pcnx4, Pcolce, Pcsk7, Pctp, Pcx, Pcyt1a,
Pdap1, Pdcd10, Pdcd11, Pdcd2, Pdcd2l, Pdcd5, Pdcd6, Pdcd7, Pdcl, Pde12, Pde7a, Pde8a, Pde9a, Pdf, Pdgfa, Pdia3, Pdia6, Pdik1l, Pdk2, Pdlim2, Pdlim7, Pdp1, Pdrg1, Pds5b, Pdss1,
Pdss2, Pdxdc1, Pdzd11, Pdzd2, Pdzd9, Pdzrn3, Peak1, Pear1, Pebp1, Pecam1, Peds1, Pef1, Peli1, Pemt, Pepf, Per2, Perp, Pet100, Pet117, Pex1, Pex11b, Pex12, Pex13, Pex14, Pex16,
Pex3, Pex5, Pex6, Pex7, Pfas, Pfdn2, Pfdn4, Pfdn5, Pfdn6, Pfkfb2, Pfkfb3, Pfkm, Pfn2, Pgam5, Pgap1, Pgap2, Pgap3, Pgbd1, Pgghg, Pggt1b, Pgk1, Pglyrp1, Pgm3, Pgpep1, Pgrmc1,
Pgs1, Phactr2, Phactr4, Phb2, Phc2, Phf11, Phf14, Phf20, Phf21a, Phf21b, Phf23, Phf3, Phf7, Phf8, Phip, Phka2, Phkg2, Phlda1, Phlda3, Phldb1, Phldb3, Phlpp1, Phospho1, Phpt1, Phrf1,
Phtf1, Phtf2, Phyhd1, Phykpl, Pi4ka, Pi4kb, Pias2, Pias4, Picalm, Pick1, Pierce2, Piga, Pigb, Pigc, Pigf, Pigg, Pigh, Pigm, Pigo, Pigq, Pigr, Pigt, Pigv, Pigw, Pigx,
Pih1d2, Pik3c2b, Pik3c3, Pik3ca, Pik3ip1, Pik3r1, Pik3r2, Pik3r3, Pik3r4, Pink1, Pinx1, Pip4k2a, Pip4k2c, Pip4p1, Pip4p2, Pip5k1c, Pisd, Pitpna, Pitpnb, Pitpnc1, Pkd1, Pkd2, Pkm, Pkn3, Pkp1,
Pkp2, Pkp3, Pla2g12a, Pla2g15, Pla2g6, Plaa, Plagl2, Plau, Plaur, Plb1, Plbd2, Plcb3, Plcg1, Plch2, Pld2, Pld3, Plec, Plek2, Plekha2, Plekha3, Plekha4, Plekha7, Plekhb1, Plekhf1, Plekhg2,
Plekhg3, Plekhg5, Plekhh1, Plekhh2, Plekhh3, Plekhm2, Plekhm3, Plekho2, Plekhs1, Plgrkt, Plin3, Plk1, Plk3, Plod2, Plod3, Plpp1, Plpp5, Plpp6, Pls1, Pls3, Plscr2, Plxnb1, Plxnb2, Pmm1, Pmm2,
Pmp22, Pmpca, Pmpcb, Pms1, Pnkd, Pnkp, Pnn, Pno1, Pnp, Pnpla8, Pnrc1, Pnrc2, Poc1a, Poc1b, Pof1b, Pofut1, Pofut2, Pogk, Poglut1, Poglut2, Poglut3, Pold1, Pold3, Poldip2, Poldip3,
Polg, Polg2, Poll, Polm, Polq, Polr1a, Polr1b, Polr1f, Polr1h, Polr1has, Polr2c, Polr2e, Polr2g, Polr2h, Polr2j, Polr2k, Polr2l, Polr2m, Polr3a, Polr3b, Polr3c, Polr3d, Polr3e, Polr3f, Polr3gl,
Polr3h, Polrmt, Pomgnt1, Pomk, Pomp, Pomt1, Pon2, Pop1, Pop4, Pop5, Pop7, Popdc2, Por, Porcn, Pot1a, Pou2f1, Ppa2, Ppan, Ppard, Ppargc1b, Ppcs, Ppdpf, Ppfia1, Ppfia3, Ppfibp1,
Ppfibp2, Pphln1, Ppib, Ppid, Ppif, Ppig, Ppih, Ppil2, Ppil3, Ppil4, Ppl, Ppm1a, Ppm1b, Ppm1d, Ppm1f, Ppm1g, Ppp1ca, Ppp1cc, Ppp1r10, Ppp1r11, Ppp1r12a, Ppp1r12b, Ppp1r12c, Ppp1r15a, Ppp1r15b,
Ppp1r16a, Ppp1r2, Ppp1r26, Ppp1r37, Ppp1r3e, Ppp1r7, Ppp1r8, Ppp1r9a, Ppp1r9b, Ppp2cb, Ppp2r1a, Ppp2r2b, Ppp2r2d, Ppp2r3c, Ppp2r3d, Ppp2r5a, Ppp2r5b, Ppp3ca, Ppp3cb, Ppp3r1, Ppp4c, Ppp4r1, Ppp4r3a, Ppp4r3b, Ppp5c,
Ppp6c, Ppp6r1, Ppp6r3, Pprc1, Ppt2, Pptc7, Ppwd1, Pqbp1, Pradc1, Pramel12, Prcc, Prcp, Prdm11, Prdm15, Prdm2, Prdm5, Prdm9, Prdx1, Prdx5, Prdx6, Preb, Prelid1, Prelid2, Prep, Prepl,
Prickle1, Prickle4, Prim1, Prim2, Primpol, Prkaa1, Prkab1, Prkab2, Prkacb, Prkag1, Prkag2, Prkar1b, Prkar2b, Prkca, Prkcd, Prkce, Prkch, Prkci, Prkcsh, Prkg2, Prkn, Prkx, Prl6a1, Prmt3, Prmt5,
Prmt6, Prmt9, Procr, Prom2, Prorp, Prorsd1, Proser1, Prpf18, Prpf19, Prpf3, Prpf31, Prpf38a, Prpf38b, Prpf39, Prpf4, Prpf40a, Prpf40b, Prpf4b, Prpf6, Prpf8, Prpsap1, Prr12, Prr13, Prr14, Prr14l,
Prr3, Prr9, Prrc1, Prrc2a, Prrc2b, Prrc2c, Prrg2, Prrg4, Prrx2, Prss23, Prss27, Prss36, Prss46, Prss52, Prune1, Prxl2a, Psap, Psapl1, Psat1, Psd3, Psd4, Psen1, Psen2, Pskh1, Psma1,
Psma2, Psma3, Psma6, Psma7, Psmb1, Psmb2, Psmb3, Psmb4, Psmb6, Psmc1, Psmc2, Psmc3, Psmc3ip, Psmc4, Psmc5, Psmc6, Psmd1, Psmd11, Psmd12, Psmd14, Psmd2, Psmd3, Psmd4, Psmd6, Psmd7,
Psmd8, Psmd9, Psme2, Psme3, Psme4, Psmf1, Psmg2, Psmg3, Psph, Ptcd1, Ptcd2, Ptcd3, Ptdss2, Pten, Ptges, Ptges2, Ptges3, Ptges3l, Ptgfrn, Ptgr2, Ptgs2, Pthlh, Ptk2, Ptk2b, Ptma,
Ptp4a1, Ptp4a2, Ptpa, Ptpdc1, Ptpn1, Ptpn11, Ptpn12, Ptpn14, Ptpn2, Ptpn21, Ptpn22, Ptpn23, Ptpn3, Ptpn6, Ptpn9, Ptpra, Ptpre, Ptprk, Ptprs, Ptrh1, Ptrh2, Ptrhd1, Pts, Pttg1, Pttg1ip,
Pum2, Pum3, Purb, Pus1, Pus10, Pus3, Pus7, Pvr, Pwp1, Pwp2, Pwwp2a, Pwwp3a, Pxdc1, Pxk, Pxn, Pxylp1, Pycard, Pygo2, Pym1, Pyroxd1, Pyurf, Qars1, Qrich1, Qser1, Qtgal,
Qtman, R3hcc1, R3hcc1l, R3hdm2, R3hdm4, Rab11a, Rab11b, Rab11fip1, Rab11fip2, Rab11fip5, Rab12, Rab13, Rab15, Rab18, Rab21, Rab22a, Rab24, Rab25, Rab28, Rab29, Rab2b, Rab32, Rab33b, Rab35, Rab37,
Rab38, Rab3gap2, Rab3il1, Rab3ip, Rab4a, Rab5a, Rab5c, Rab5if, Rab6a, Rab6b, Rab7, Rabac1, Rabep1, Rabepk, Rabgap1, Rabgef1, Rabggta, Rabggtb, Rabl2, Rabl6, Rac1, Rac3, Rack1, Rad1, Rad17,
Rad21, Rad23a, Rad51ap1, Rad52, Rad54l2, Rad9a, Rad9b, Raet1e, Raf1, Rai14, Rala, Ralgapb, Ralgps2, Raly, Ramac, Ramacl, Ran, Ranbp1, Ranbp17, Ranbp9, Rangap1, Rap1a, Rap1gap, Rap1gds1, Rap2a,
Rap2c, Rapgef1, Rapgef2, Rapgef3, Rapgef6, Raph1, Rara, Rarb, Rarg, Rars1, Rars2, Rasa1, Rasa4, Rasal2, Rasef, Rassf1, Rassf10, Rassf5, Rassf7, Rb1cc1, Rbak, Rbbp4, Rbbp5, Rbbp6, Rbbp7,
Rbbp8, Rbbp8nl, Rbck1, Rbis, Rbks, Rbl1, Rbl2, Rbm10, Rbm12, Rbm12b2, Rbm15, Rbm17, Rbm18, Rbm19, Rbm22, Rbm25, Rbm26, Rbm27, Rbm33, Rbm34, Rbm39, Rbm41, Rbm45, Rbm47, Rbm48,
Rbm4b, Rbm5, Rbm6, Rbm7, Rbmx, Rbmx2, Rbmxl1, Rbp7, Rbpj, Rbpjl, Rbpms, Rbsn, Rc3h1, Rc3h2, Rcan1, Rcbtb1, Rcbtb2, Rcc1, Rcc1l, Rcc2, Rccd1, Rchy1, Rcor1, Rcor2, Rdh10,
Rdh14, Rdh5, Rdm1, Rdx, Recql, Recql4, Reep3, Rela, Repin1, Reps1, Rer1, Rere, Resf1, Rest, Retreg2, Retreg3, Retsat, Rev1, Rev3l, Rex1bd, Rexo4, Rexo5, Rfc1, Rfc2, Rfc3,
Rfc4, Rfc5, Rfesd, Rffl, Rfk, Rfng, Rft1, Rfx1, Rfx2, Rfx3, Rfx7, Rfxank, Rgl1, Rgl2, Rgmb, Rgp1, Rgs12, Rgs2, Rgs3, Rhbdd2, Rhbdd3, Rhbdf1, Rhbdf2, Rheb, Rhno1,
Rhob, Rhobtb3, Rhog, Rhoq, Rhot2, Rhou, Ribc1, Ric1, Ric8a, Ric8b, Rida, Rif1, Rigi, Rin3, Rint1, Riok2, Riok3, Ripk4, Rita1, Rlf, Rmdn1, Rmi1, Rmnd1, Rmnd5b, Rmp64,
Rnase4, Rnaseh1, Rnaseh2a, Rnaseh2b, Rnaseh2c, Rnasek, Rnasel, Rnd3, Rnf10, Rnf103, Rnf11, Rnf111, Rnf115, Rnf121, Rnf123, Rnf126, Rnf128, Rnf14, Rnf144b, Rnf145, Rnf146, Rnf157, Rnf166, Rnf167, Rnf169,
Rnf170, Rnf185, Rnf187, Rnf19b, Rnf2, Rnf20, Rnf214, Rnf215, Rnf216, Rnf217, Rnf220, Rnf24, Rnf25, Rnf26, Rnf31, Rnf38, Rnf39, Rnf4, Rnf40, Rnf43, Rnf6, Rnf7, Rnf8, Rngtt, Rnmt,
Rnpc3, Rnpepl1, Ro60, Robo1, Robo3, Robo4, Rock2, Rom1, Romo1, Rp9, Rpain, Rpap1, Rpap2, Rpe, Rpf1, Rpf2, Rpgrip1l, Rpia, Rpl10, Rpl10a, Rpl11, Rpl12, Rpl13, Rpl13a, Rpl14,
Rpl15, Rpl18, Rpl19, Rpl21, Rpl22, Rpl22l1, Rpl23a, Rpl24, Rpl26, Rpl27, Rpl27a, Rpl28, Rpl29, Rpl3, Rpl31, Rpl32, Rpl34, Rpl35, Rpl36, Rpl36a, Rpl37, Rpl37a, Rpl38, Rpl4, Rpl41,
Rpl5, Rpl6, Rpl7, Rpl7l1, Rpl8, Rpl9, Rplp0, Rplp1, Rpn2, Rpp14, Rpp21, Rpp38, Rprd1a, Rprd1b, Rprd2, Rps12, Rps13, Rps14, Rps15, Rps15a, Rps16, Rps17, Rps18, Rps19, Rps19bp1,
Rps20, Rps21, Rps23, Rps26, Rps27, Rps27a, Rps27l, Rps28, Rps29, Rps3, Rps4x, Rps5, Rps6, Rps6ka1, Rps6ka3, Rps6kb1, Rps6kb2, Rps6kc1, Rps7, Rps8, Rps9, Rptor, Rpusd4, Rraga, Rrm1,
Rrm2, Rrn3, Rrp1, Rrp12, Rrp15, Rrp1b, Rrp36, Rrp7a, Rrp8, Rrp9, Rrs1, Rsad1, Rsbn1, Rsl1d1, Rsl24d1, Rsph3b, Rsrc1, Rsrc2, Rsrp1, Rtca, Rtcb, Rtel1, Rtf2, Rtkn, Rtn4,
Rtn4r, Rtn4rl1, Rttn, Rubcn, Rufy2, Rufy3, Rusf1, Ruvbl1, Rwdd1, Rwdd2a, Rwdd2b, Rwdd3, Rwdd4a, Rxra, Rxrb, Rxylt1, Rybp, S100a11, S100a16, S100a2, S100a3, S100a4, S100a7a, S100a8, S100a9,
S100pbp, Saal1, Sack1b, Sack1g, Sack1h, Sacs, Sae1, Safb, Safb2, Samd1, Samd4, Samd8, Samm50, Sanbr, Sar1a, Sar1b, Sart1, Sart3, Sash1, Sass6, Sat1, Satb2, Sav1, Saxo2, Sbf2,
Sbk1, Sbno1, Sbsn, Scaf1, Scaf11, Scaf8, Scamp2, Scamp3, Scamp5, Scap, Scarb1, Scarb2, Sccpdh, Scd1, Scd4, Scel, Scg2, Schip1, Sclt1, Scmh1, Scn1b, Scn2a, Scnm1, Sco1, Sco2,
Scp2, Scrib, Scrn3, Scrt1, Scyl1, Scyl2, Sdad1, Sde2, Sdf2, Sdf4, Sdhaf2, Sdhaf3, Sdhb, Sdr16c5, Sdr39u1, Sdr42e1, Sec13, Sec14l1, Sec14l2, Sec16a, Sec22b, Sec22c, Sec24a, Sec24b, Sec24c,
Sec31a, Sec61a1, Sec61a2, Sec61g, Sec62, Secisbp2, Secisbp2l, Selenbp1, Selenof, Selenoh, Selenom, Selenoo, Selenos, Sema3c, Sema3f, Sema4a, Sema4d, Sema6a, Sema6b, Senp1, Senp2, Senp5, Senp6, Senp7, Sephs2,
Septin10, Septin7, Septin9, Serbp1, Serf2, Serhl, Serinc1, Serinc3, Serinc4, Serinc5, Serpinb10, Serpinb5, Serpinb6b, Serpinb8, Serpine1, Serpinf1, Serpini1, Sertad1, Sertad4, Sesn2, Sesn3, Setbp1, Setd1a, Setd3, Setd5,
Setd6, Setmar, Setx, Sez6l2, Sf1, Sf3a3, Sf3b1, Sf3b2, Sf3b3, Sf3b4, Sfpq, Sfr1, Sfswap, Sft2d1, Sft2d2, Sfxn1, Sgf29, Sgk2, Sgk3, Sgms1, Sgms2, Sgo1, Sgpl1, Sgpp2, Sgsh,
Sgsm3, Sgtb, Sh2b1, Sh2b2, Sh2b3, Sh2d1b1, Sh2d3c, Sh3bgrl2, Sh3bp2, Sh3bp4, Sh3bp5, Sh3bp5l, Sh3d19, Sh3gl1, Sh3kbp1, Sh3yl1, Shank2, Shb, Shc1, Shkbp1, Shld1, Shld2, Shoc2, Shox2, Shprh,
Shq1, Shroom3, Siae, Siah1a, Siah1b, Siah2, Sik1, Sik2, Sike1, Sin3b, Sinhcaf, Sipa1l1, Sipa1l3, Sir2l1, Siral2, Sirt1, Sirt2, Sirt4, Sirt6, Sirt7, Siva1, Six4, Six5, Ska3, Ski,
Skic2, Skil, Skint3, Skint8, Slain2, Slc10a3, Slc10a7, Slc11a2, Slc12a2, Slc12a4, Slc12a6, Slc15a4, Slc17a5, Slc19a2, Slc1a5, Slc20a1, Slc22a15, Slc22a21, Slc22a23, Slc23a2, Slc24a3, Slc25a1, Slc25a11, Slc25a16, Slc25a19,
Slc25a20, Slc25a21, Slc25a22, Slc25a26, Slc25a27, Slc25a28, Slc25a29, Slc25a3, Slc25a32, Slc25a36, Slc25a38, Slc25a40, Slc25a42, Slc25a45, Slc25a46, Slc25a48, Slc25a5, Slc25a51, Slc25a53, Slc26a11, Slc26a9, Slc2a9, Slc30a9, Slc33a1, Slc35a1,
Slc35a3, Slc35a4, Slc35a5, Slc35b1, Slc35b2, Slc35b4, Slc35d2, Slc35e2, Slc35f5, Slc35h1, Slc36a1, Slc36a4, Slc37a3, Slc38a10, Slc38a12, Slc38a2, Slc38a6, Slc39a13, Slc39a14, Slc39a3, Slc39a6, Slc39a7, Slc39a9, Slc3a2, Slc44a1,
Slc44a2, Slc44a3, Slc48a1, Slc4a1ap, Slc4a2, Slc4a3, Slc50a1, Slc52a3, Slc5a3, Slc5a6, Slc61a1, Slc67a1, Slc68a1, Slc6a21, Slc6a6, Slc6a8, Slc6a9, Slc72a1, Slc75a1, Slc7a1, Slc7a11, Slc7a15, Slc7a4, Slc7a5, Slc7a6,
Slc7a7, Slc8b1, Slc9a1, Slc9a8, Slco2a1, Slco4a1, Slf1, Slirp, Slk, Slpi, Sltm, Slu7, Slx1b, Slx4, Slx4ip, Slx9, Smad1, Smad3, Smad4, Smad5, Smad6, Smad7, Smagp, Smap2, Smarca4,
Smarca5, Smarcad1, Smarcc1, Smarcc2, Smarcd1, Smarcd2, Smarce1, Smc1a, Smc2, Smc5, Smc6, Smchd1, Smcr8, Smdt1, Smg1, Smg5, Smg7, Smg8, Smg9, Smim11, Smim12, Smim14, Smim15, Smim20, Smim22,
Smim29, Smim3, Smim33, Smim7, Smim8, Smn1, Smo, Smox, Smpd4, Smpdl3b, Smu1, Smurf1, Smurf2, Smyd2, Snai3, Snap29, Snapc1, Snapc2, Snd1, Snf8, Snip1, Snrk, Snrnp200, Snrnp27, Snrnp48,
Snrpa, Snrpa1, Snrpb, Snrpb2, Snrpc, Snrpd1, Snrpd3, Snrpe, Snrpg, Snu13, Snupn, Snw1, Snx1, Snx10, Snx11, Snx15, Snx17, Snx18, Snx19, Snx2, Snx24, Snx27, Snx29, Snx3, Snx30,
Snx33, Snx5, Snx7, Snx8, Soat1, Socs1, Socs2, Socs4, Socs5, Socs6, Socs7, Sod2, Son, Sos1, Sowahb, Sowahc, Sox15, Sp1, Sp140l2, Sp2, Sp3, Spa17, Spaca6, Spag7, Spag9,
Spart, Spata1, Spata17, Spata2, Spata33, Spata6l, Spcs1, Spdl1, Spdye4b, Specc1, Spg11, Spg21, Sphk1, Sphk2, Spice1, Spidr, Spin4, Spindoc, Spink10, Spink5, Spint1, Spmip2, Spns1, Spns2, Spop,
Spopl, Spout1, Sppl2a, Sppl2b, Sppl3, Spr, Spred1, Spred2, Sprr1a, Sprr2h, Spry2, Spryd3, Sptan1, Sptlc1, Sptlc2, Sptssb, Spty2d1, Sqle, Sqor, Sra1, Srbd1, Src, Srcap, Srd5a1, Srd5a3,
Srebf1, Srf, Srfbp1, Srgap1, Sri, Srl, Srp14, Srp19, Srp68, Srpk1, Srpra, Srprb, Srrd, Srrm3, Srrt, Srsf10, Srsf11, Srsf4, Srsf5, Srsf6, Srsf7, Srxn1, Ss18, Ss18l1, Ss18l2,
Ssb, Ssbp1, Ssbp2, Ssc4d, Ssh1, Ssh2, Ssh3, Ssmem1, Ssna1, Sspn, Ssr1, Ssr2, Ssr3, Ssr4, Ssrp1, St13, St3gal2, St3gal3, St3gal4, St7, St7l, Stag1, Stam, Stam2, Stambpl1,
Stard10, Stard3nl, Stard6, Stat3, Stat5a, Stat6, Stau1, Stbd1, Steap2, Steap4, Stil, Stim2, Stip1, Stk11, Stk11ip, Stk16, Stk17b, Stk24, Stk3, Stk36, Stk38, Stk4, Stkld1, Stn1, Stoml1,
Stoml2, Ston1, Ston2, Stox1, Stox2, Stra6, Stradb, Strn4, Stt3a, Stub1, Stx12, Stx16, Stx18, Stx19, Stx2, Stx4a, Stxbp1, Stxbp3, Stxbp4, Stxbp5, Stxbp6, Styk1, Styxl1, Sub1, Sucla2,
Suclg1, Suds3, Sugct, Sugp1, Sugp2, Sugt1, Sulf2, Sult2b1, Sumf1, Sumf2, Sumo1, Sun1, Sun2, Supt16, Supt3, Supt4a, Supt6, Supt7l, Surf4, Susd1, Susd6, Suv39h1, Suz12, Svop, Swsap1,
Swt1, Syde1, Syde2, Syf2, Sympk, Syn3, Syncrip, Syne3, Syngr2, Syngr4, Synj1, Synj2, Synj2bp, Synpo, Synrg, Syp, Sypl1, Sypl2, Sys1, Syt12, Syt7, Syt8, Szrd1, Szt2, Tab1,
Tab2, Tab3, Taco1, Tada2b, Tada3, Taf10, Taf11, Taf12, Taf13, Taf15, Taf1a, Taf1b, Taf1c, Taf3, Taf4, Taf5l, Taf6, Taf6l, Taf7, Taf8, Taf9, Tagln2, Tanc1, Tango2, Taok3,
Tapt1, Tardbp, Tars2, Tasor2, Tatdn1, Tatdn2, Tatdn3, Tax1bp1, Taz, Tbata, Tbc1d1, Tbc1d10a, Tbc1d10c, Tbc1d13, Tbc1d14, Tbc1d15, Tbc1d17, Tbc1d19, Tbc1d2, Tbc1d20, Tbc1d22a, Tbc1d23, Tbc1d25, Tbc1d31, Tbc1d32,
Tbc1d7, Tbc1d8, Tbc1d8b, Tbc1d9b, Tbccd1, Tbcd, Tbce, Tbcel, Tbck, Tbl1x, Tbl1xr1, Tbl3, Tbp, Tbpl1, Tbrg1, Tbrg4, Tbx3, Tcaf1, Tcam1, Tcea1, Tcea2, Tceanc2, Tcf12, Tcf25, Tcf3,
Tcf4, Tcf7l2, Tchp, Tcim, Tcof1, Tcp1, Tcte2, Tctn1, Tdg, Tdh, Tdp1, Tdrd3, Tdrd5, Tdrd7, Tecpr2, Tef, Tefm, Telo2, Tent2, Tent4b, Tent5b, Tepsin, Terf2, Terf2ip, Tert,
Tesk1, Tet2, Tet3, Tex10, Tex14, Tex261, Tex30, Tfap2c, Tfap4, Tfcp2l1, Tfdp2, Tfeb, Tfip11, Tfpt, Tfrc, Tgds, Tgfa, Tgfbr1, Tgfbr2, Tgfbrap1, Tgif1, Tgoln1, Tgs1, Tha1, Thada,
Thap12, Thap2, Thap4, Thap7, Thbd, Them4, Thg1l, Thnsl1, Thoc1, Thoc2, Thoc3, Thoc6, Thra, Thrap3, Thumpd1, Thumpd2, Thumpd3, Tial1, Tigd2, Tigit, Timcc, Timeless, Timm10, Timm10b, Timm17a,
Timm17b, Timm21, Timm22, Timm23, Timm44, Timm9, Timmdc1, Timp2, Timp3, Timp4, Tinag, Tinf2, Tiparp, Tipin, Tiprl, Tjap1, Tjp2, Tk1, Tk2, Tkt, Tlcd1, Tlcd2, Tlcd3a, Tle3, Tlk1,
Tlk2, Tln1, Tlnrd1, Tlr3, Tlr4, Tm2d1, Tm2d3, Tm7sf3, Tm9sf1, Tm9sf2, Tm9sf3, Tma16, Tmbim1, Tmbim4, Tmbim6, Tmc4, Tmc6, Tmc8, Tmcc1, Tmcc2, Tmco1, Tmco4, Tmed10, Tmed2, Tmed4,
Tmed7, Tmed9, Tmem101, Tmem106b, Tmem106c, Tmem109, Tmem11, Tmem115, Tmem127, Tmem128, Tmem132a, Tmem132c, Tmem135, Tmem138, Tmem143, Tmem144, Tmem147, Tmem14a, Tmem14c, Tmem150a, Tmem154, Tmem160, Tmem161a, Tmem161b, Tmem167b,
Tmem168, Tmem170b, Tmem175, Tmem176a, Tmem176b, Tmem179b, Tmem183a, Tmem184a, Tmem185b, Tmem186, Tmem191, Tmem198, Tmem201, Tmem203, Tmem208, Tmem209, Tmem216, Tmem219, Tmem222, Tmem223, Tmem230, Tmem234, Tmem237, Tmem238l, Tmem242,
Tmem248, Tmem258, Tmem259, Tmem260, Tmem265, Tmem270, Tmem33, Tmem39a, Tmem39b, Tmem41b, Tmem42, Tmem43, Tmem44, Tmem50a, Tmem54, Tmem59, Tmem60, Tmem62, Tmem63a, Tmem63b, Tmem64, Tmem65, Tmem68, Tmem69, Tmem71,
Tmem79, Tmem87a, Tmem9b, Tmf1, Tmie, Tmigd1, Tmpo, Tmprss11b, Tmprss11e, Tmprss4, Tmub2, Tmx1, Tmx2, Tmx3, Tnc, Tnfaip2, Tnfaip3, Tnfaip8, Tnfrsf11b, Tnfrsf12a, Tnfrsf1a, Tnfrsf22, Tnfrsf23, Tnfrsf26, Tnfrsf9,
Tnfsf18, Tnfsf4, Tnip2, Tnip3, Tnk2, Tnpo1, Tnpo2, Tnpo3, Tnrc18, Tob1, Tob2, Toe1, Togaram1, Tomm20, Tomm22, Tomm34, Tomm5, Tomm6, Tomm70a, Top3a, Top3b, Topbp1, Topors, Tor1a, Tor1aip1,
Tor1aip2, Tor1b, Tor3a, Tor4a, Tox4, Tpcn2, Tpd52, Tpd52l1, Tpd52l2, Tpk1, Tpm1, Tpm3, Tpm4, Tpp2, Tpr, Tpra1, Tprg1l, Tprkb, Tpst1, Tpt1, Tra2a, Trabd2b, Tradd, Traf2, Traf3ip2,
Traf6, Traf7, Tram1, Tram2, Trap1, Trappc1, Trappc10, Trappc11, Trappc14, Trappc2, Trappc2b, Trappc6b, Trappc8, Trappc9, Trav13-2, Trbv1, Trbv31, Trdmt1, Trex2, Triap1, Trib1, Trim11, Trim16, Trim25, Trim26,
Trim29, Trim3, Trim32, Trim34a, Trim36, Trim39, Trim41, Trim44, Trim56, Trim65, Trim8, Triobp, Trip10, Trip11, Trip12, Trip13, Trip4, Trit1, Trmo, Trmt1, Trmt10a, Trmt10b, Trmt10c, Trmt11, Trmt112,
Trmt13, Trmt1l, Trmt2a, Trmt44, Trmt5, Trmt6, Trmu, Trnau1ap, Trnt1, Troap, Trp53, Trp53bp1, Trp53rka, Trp53rkb, Trpc4ap, Trpm1, Trpm4, Trpm8, Trpt1, Trpv3, Trub1, Trub2, Tsacc, Tsc1, Tsc2,
Tsc22d2, Tsc22d3, Tsc22d4, Tsen15, Tsen54, Tsfm, Tsg101, Tsga10, Tshz3, Tsku, Tsn, Tsnax, Tspan1, Tspan17, Tspan4, Tspan8, Tspan9, Tspyl1, Tsr1, Tsr3, Tssc4, Tssk6, Tstd2, Tstd3, Ttc1,
Ttc13, Ttc14, Ttc16, Ttc17, Ttc21a, Ttc21b, Ttc22, Ttc28, Ttc33, Ttc39a, Ttc39d, Ttc4, Ttc5, Ttc7, Ttc8, Ttc9, Ttc9c, Ttf2, Tti1, Tti2, Ttl, Ttll1, Ttll10, Ttll4, Ttpal,
Tuba4a, Tubd1, Tubg1, Tubgcp2, Tubgcp3, Tubgcp6, Tufm, Tulp4, Tusc2, Tusc3, Tut1, Tut4, Tut7, Twf2, Twnk, Twsg1, Txn2, Txndc11, Txndc9, Txnip, Txnl4b, Txnrd1, Txnrd2, Tyms, Tyw1,
Tyw2, Tyw3, Tyw5, Tzmp1, U2af1, U2surp, Uap1l1, Uba1, Uba2, Uba5, Uba52, Uba6, Ubac2, Ubald1, Ubald2, Ubap1, Ubap2l, Ubb, Ubc, Ube2b, Ube2d1, Ube2d2a, Ube2d3, Ube2e1, Ube2e2,
Ube2e3, Ube2f, Ube2g2, Ube2h, Ube2j2, Ube2k, Ube2l3, Ube2m, Ube2n, Ube2q1, Ube2q2, Ube2r2, Ube2s, Ube2v1, Ube2v2, Ube2z, Ube3a, Ube3b, Ube4a, Ube4b, Ubfd1, Ubiad1, Ubl4a, Ubl5, Ubl7,
Ublcp1, Ubox5, Ubp1, Ubqln1, Ubqln2, Ubqln4, Ubr1, Ubr4, Ubr5, Ubr7, Ubtd2, Ubxn1, Ubxn2a, Ubxn4, Ubxn6, Ubxn8, Uchl5, Uck1, Uck2, Ufl1, Ufm1, Ufsp2, Ugcg, Ugdh, Uggt1,
Uggt2, Ugp2, Ugt1a1, Ugt1a6a, Ugt1a6b, Uhmk1, Uhrf2, Uimc1, Ulbp1, Ulk1, Ulk2, Ulk4, Unc119b, Unc13a, Unc13b, Unc45a, Unc50, Unc5b, Unk, Unkl, Upf3a, Uqcc1, Uqcc4, Uqcc6, Uqcr10,
Uqcr11, Uqcrc1, Uqcrc2, Uqcrfs1, Uqcrh, Uqcrq, Urb1, Urb2, Urgcp, Urm1, Use1, Usf1, Usp10, Usp12, Usp14, Usp15, Usp16, Usp17la, Usp19, Usp2, Usp21, Usp24, Usp25, Usp27x, Usp3,
Usp30, Usp32, Usp36, Usp37, Usp38, Usp39, Usp4, Usp40, Usp42, Usp45, Usp46, Usp47, Usp48, Usp53, Usp54, Usp6nl, Usp8, Uspl1, Utp11, Utp14b, Utp15, Utp20, Utp23, Utp25, Utp3,
Utp6, Utrn, Uvssa, Vac14, Vamp1, Vamp2, Vamp4, Vamp5, Vamp8, Vangl1, Vangl2, Vars1, Vars2, Vasp, Vav3, Vbp1, Vcf1, Vcpip1, Vdac1, Vdac3, Vegfa, Vegfb, Vegfc, Vegfd, Vgf,
Vgll3, Vgll4, Vhl, Vim, Vipas39, Virma, Vma12, Vma21, Vma22, Vmn1r4, Vmp1, Vpreb1a, Vps11, Vps13a, Vps13b, Vps13d, Vps16, Vps18, Vps25, Vps26a, Vps28, Vps29, Vps33a, Vps33b, Vps35l,
Vps36, Vps37b, Vps37c, Vps37d, Vps41, Vps45, Vps4a, Vps4b, Vps50, Vps51, Vps52, Vps53, Vps54, Vps72, Vps9d1, Vrk1, Vrk2, Vrk3, Vsig10, Vta1, Vtcn1, Vti1a, Vti1b, Vwa1, Vwa2,
Vwa8, Wac, Wapl, Wars1, Wars2, Wasf1, Washc1, Washc3, Washc4, Wasl, Wbp11, Wbp1l, Wdfy1, Wdhd1, Wdr11, Wdr18, Wdr24, Wdr25, Wdr26, Wdr3, Wdr31, Wdr36, Wdr37, Wdr38, Wdr4,
Wdr41, Wdr43, Wdr45, Wdr45b, Wdr46, Wdr48, Wdr5, Wdr53, Wdr55, Wdr5b, Wdr7, Wdr70, Wdr73, Wdr75, Wdr76, Wdr77, Wdr81, Wdr83, Wdr83os, Wdr89, Wdr90, Wdsub1, Wdtc1, Wfdc2, Wfdc3,
Whr1, Wipi2, Wiz, Wls, Wnk1, Wnt1, Wnt5a, Wnt7b, Wrap53, Wrap73, Wrnip1, Wtap, Wwc1, Wwc2, Wwox, Wwp1, Xab2, Xbp1, Xdh, Xiap, Xk, Xndc1, Xntrpc, Xpc, Xpnpep3,
Xpo1, Xpo4, Xpo6, Xpo7, Xrcc2, Xrcc3, Xrcc5, Xrn2, Xtbd1, Xylt2, Yae1d1, Yaf2, Yap1, Yars1, Yars2, Ybx1, Yes1, Yif1b, Yipf2, Yipf4, Yipf5, Yipf6, Yjefn3, Yju2, Ykt6,
Ylpm1, Yme1l1, Ypel3, Ythdc1, Ythdf2, Ythdf3, Ywhab, Ywhae, Ywhaq, Ywhaz, Yy2, Zbed4, Zbed6, Zbtb1, Zbtb11, Zbtb12, Zbtb17, Zbtb18, Zbtb24, Zbtb25, Zbtb26, Zbtb33, Zbtb34, Zbtb35, Zbtb37,
Zbtb38, Zbtb4, Zbtb40, Zbtb41, Zbtb44, Zbtb45, Zbtb48, Zbtb49, Zbtb6, Zbtb7a, Zbtb7b, Zbtb8os, Zbtb9, Zc2hc1a, Zc3h10, Zc3h12a, Zc3h12c, Zc3h13, Zc3h14, Zc3h18, Zc3h4, Zc3h6, Zc3h7a, Zc3hav1, Zc3hav1l,
Zc3hc1, Zcchc14, Zcchc4, Zcchc7, Zcchc9, Zcrb1, Zdhhc12, Zdhhc13, Zdhhc16, Zdhhc17, Zdhhc18, Zdhhc21, Zdhhc23, Zdhhc3, Zdhhc4, Zdhhc5, Zdhhc6, Zdhhc7, Zer1, Zfand2a, Zfand2b, Zfand5, Zfas1, Zfc3h1, Zfp1006,
Zfp106, Zfp109, Zfp11, Zfp110, Zfp111, Zfp113, Zfp119a, Zfp12, Zfp120, Zfp143, Zfp148, Zfp160, Zfp169, Zfp202, Zfp207, Zfp212, Zfp213, Zfp217, Zfp219, Zfp235, Zfp236, Zfp239, Zfp24, Zfp248, Zfp26,
Zfp263, Zfp266, Zfp275, Zfp276, Zfp280d, Zfp282, Zfp292, Zfp316, Zfp322a, Zfp326, Zfp335, Zfp346, Zfp35, Zfp358, Zfp36, Zfp362, Zfp365, Zfp369, Zfp36l1, Zfp36l2, Zfp37, Zfp382, Zfp383, Zfp384, Zfp398,
Zfp407, Zfp408, Zfp414, Zfp420, Zfp422, Zfp426, Zfp429, Zfp451, Zfp456, Zfp457, Zfp46, Zfp473, Zfp507, Zfp511, Zfp512, Zfp513, Zfp516, Zfp523, Zfp524, Zfp54, Zfp551, Zfp553, Zfp558, Zfp560, Zfp563,
Zfp568, Zfp58, Zfp580, Zfp592, Zfp593, Zfp597, Zfp598, Zfp599, Zfp60, Zfp606, Zfp607b, Zfp609, Zfp61, Zfp617, Zfp619, Zfp62, Zfp622, Zfp623, Zfp637, Zfp639, Zfp64, Zfp644, Zfp646, Zfp652, Zfp653,
Zfp655, Zfp658, Zfp661, Zfp664, Zfp668, Zfp672, Zfp688, Zfp69, Zfp691, Zfp697, Zfp703, Zfp704, Zfp707, Zfp708, Zfp709, Zfp715, Zfp719, Zfp738, Zfp74, Zfp740, Zfp747, Zfp747l1, Zfp748, Zfp758, Zfp759,
Zfp764, Zfp764l1, Zfp768, Zfp771, Zfp777, Zfp787, Zfp790, Zfp799, Zfp839, Zfp846, Zfp850, Zfp865, Zfp866, Zfp87, Zfp871, Zfp882, Zfp9, Zfp90, Zfp91, Zfp93, Zfp933, Zfp935, Zfp938, Zfp942, Zfp944,
Zfp947, Zfp959, Zfp960, Zfp961, Zfp974, Zfp994, Zfp995, Zfpl1, Zfx, Zfyve1, Zfyve19, Zfyve27, Zfyve9, Zgpat, Zgrf1, Zik1, Zkscan17, Zkscan3, Zkscan5, Zkscan6, Zkscan8, Zmat3, Zmat5, Zmiz2, Zmpste24,
Zmym1, Zmym4, Zmym5, Zmynd12, Zmynd15, Zmynd19, Znfx1, Znhit1, Znhit6, Znrf1, Znrf2, Zpld1, Zpr1, Zranb1, Zranb2, Zscan12, Zscan21, Zscan22, Zscan25, Zswim3, Zswim8, Zswim9, Zw10, Zwilch, Zxdc,
Zyg11b, Zzef1, Zzz3
